Organism: Homo sapiens
Source: Alliance of Genome Resources disease annotations
Evidence codes: IAGP association of genotype and phenotype

Associated genes (2):
- FGFR1 (fibroblast growth factor receptor 1): implicated, IAGP
- FGFR2 (fibroblast growth factor receptor 2): implicated, IAGP PMID:7874170; IAGP

Disease: Jackson-Weiss syndrome
A syndrome characterized by craniosynostosis, midfacial hypoplasia, and foot malformations that has material basis in heterozygous mutation in the FGFR2 gene on chromosome 10q26.13.
Identifier: DOID:0111337
Synonyms: acrocephalosyndactyly Jackson Weiss type; craniosynostosis, midfacial hypoplasia, and foot abnormalities; craniosynostosis-midfacial hypoplasia-foot abnormalities syndrome; enlarged great toes and craniofacial abnormalities; JWS
Parent terms: is a autosomal recessive disease; is a syndrome; is a craniosynostosis; is a Congenital Foot Deformities
